Organism: Homo sapiens
Source: Harmonizome dataset Sanger Dependency Map Cancer Cell Line Proteomics
Set type: cell line
Association: gene-cell line associations by differential expression of genes across cell lines
Measurement: protein expression by mass spectrometry

Higher abundance (100):
ACTN2 ALPG ANKH ARFGAP3 ARHGAP18 ATXN10 ATXN2 BRAP BUD13 C2CD2 CAP2 CDA CDC50A CDCP1 CFL2 COX16 COX19 CRYZL1 CYCS DHX16 DNAJB4 DNAJB6 DPY30 DYNC1I2 ECI2
EEA1 EPS15L1 FAM184B FLNB FN1 FSTL1 GM2A GPKOW HAS1 HGS HMGA2 HPCAL1 IKBIP KCMF1 KDM1A LACTB LAMP2 LOC105373020 LOX MACF1 MANF MIER1 MIR3179-1 MUC16 MYL6
MYO1E NFU1 NOL7 NRBP1 NUF2 NUP62 PACS1 PAWR PDHB PEA15 PPAN PPME1 PPP1R12C PRNP PRSS23 PSMC5 RBBP6 RBM42 RBMX2 RCN1 RHOA RND3 RNF185 RPL29 RPP30
SCG2 SLC39A10 SMC1B SNRPC SNRPD3 SNX6 SORT1 SP100 SRRT TAX1BP3 TCEAL3 TGFB2 THBS1 TIMM10 TPM1 TRIP10 TTC27 TUBB6 TXN2 TXNDC12 TXNRD1 UAP1 VPS36 ZNF768 ZWILCH

Lower abundance (98):
ABCB1, ABCB6, ABCF3, ADRM1, ALDH16A1, AP1M1, AP3D1, ATAD5, AURKB, BAG5, BOLA3, CD276, CDC34, CDCA2, CDCA5, CDK18, CDS2, CHAF1B, CHMP5, COASY, COL6A3, CPM, CRIP2, CRTC2, CUL4A,
DCP1B, DDA1, DSP, ECD, EDARADD, EMC6, EP400, FANCI, FBXL18, GNAI1, HNRNPA1, HOXA10, KCNAB2, KDM2A, KIAA2013, KIFBP, KRT2, LENG1, LIFR, LOC105378759, LOXL4, LRBA, LRRC8E, MAN2C1, MARVELD2,
MECR, NAF1, NDUFB11, NELFB, NHSL3, NOM1, NUP133, PIEZO1, PLCD1, PLCG1, PLEKHF2, POFUT1, PPP2CB, PPP4R2, PRPF38A, PTK7, PTMA, QSER1, RBBP5, RBMX, RPL28, RPL34, RREB1, RSL24D1, SAP18,
SDE2, SEC63, SFN, SLC75A1, SNCB, SUMF1, SUN5, THEM6, TIMM21, TKFC, TM9SF4, TMEM106B, TMEM184C, TRA2B, TRO, TUBAL3, UQCRFS1, VAMP7, VPS13C, YBX2, ZFP91, ZNF229, ZNF592

Gene set: SK-HEP-1
cell line derived from Hepatocellular Carcinoma Metastasis (Cell Model Passports, SIDM01110)
Link: https://cellmodelpassports.sanger.ac.uk/passports/SIDM01110
